# kinase inhibitor activity

Organism: Bos taurus
Source: Gene Ontology annotations
Aspect: molecular function
Evidence codes: IEA electronic annotation; NAS non-traceable author statement

Binds to and stops, prevents or reduces the activity of a kinase.

Genes annotated directly (5):
- LRP6 (LDL receptor related protein 6): enables, IEA
- PPP2R5A (protein phosphatase 2 regulatory subunit B'alpha): contributes to, IEA
- RHOH (ras homolog family member H): enables, IEA
- S100B (S100 calcium binding protein B): enables, NAS PMID:11264299
- SOCS1 (suppressor of cytokine signaling 1): enables, IEA

Further genes annotated to more specific terms (64):
IBTK, CDKN1C, CDKN1A, ATAD3A, A0A3Q1M2F6, CIB1, TRIB3, RPTOR, HEXIM2, MACROH2A1, INKA2, PKIG, CASP3, PRKAR2A, DEPTOR, CAMK2N1, PREX1, HSPA5, AKT1S1, PRKAR2B, CDKN1B, PAK1IP1, SPRY2, DNAJC3, KAT2B,
ITPRIP, CDKN2A, PRKAG2, RAB13, HEXIM1, PRKAR1A, GSKIP, PTPRC, NOLC1, CDKN2D, PKIA, HSPB1, RACK1, SMCR8, SPRY4, MBIP, DUS2, CDKN2B, CDKN2C, PTPRB, CEP43, GPRC5B, SPRY1, INKA1, PKIB,
SPRED2, PPEF2, RASIP1, HYAL2, NPM1, QARS1, SPRED1, PRKRIP1, CAMK2N2, SH3BP5, PRKAR1B, PREX2, SPRED3, YWHAB

Identifier: GO:0019210
Parent terms: is a enzyme inhibitor activity; is a kinase regulator activity
Child terms with annotated genes: protein kinase inhibitor activity (65)
